# PMC8003318 F3

Organism: Homo sapiens
Source: Enrichr library PFOCR Pathways 2023
Set type: genes read from a pathway figure of a published paper
Resource: https://pfocr.wikipathways.org/

Genes (9):
- AFP (alpha fetoprotein)
- DNMT3A (DNA methyltransferase 3 alpha)
- MMP9 (matrix metallopeptidase 9)
- MYC (MYC proto-oncogene, bHLH transcription factor)
- SETDB1 (SET domain bifurcated histone lysine methyltransferase 1)
- SOCS1 (suppressor of cytokine signaling 1)
- TET1 (tet methylcytosine dioxygenase 1)
- TET2 (tet methylcytosine dioxygenase 2)
- TET3 (tet methylcytosine dioxygenase 3)

Study: PMC8003318
